Organism: Mus musculus
Source: CellMarker 2.0
Tissue: Skeletal muscle
Condition: normal

Marker genes (1):
- Cd28 (CD28 antigen): experiment (PMID 33244879)

Cell type: T cell, Skeletal muscle
Cell Ontology: CL:0000084
Papers: Single-cell RNA sequencing and lipidomics reveal cell and lipid dynamics of fat infiltration in skeletal muscle. Journal of cachexia, sarcopenia and muscle 2020 (PMID 33244879)
